Organism: Mus musculus
Source: MSigDB 2026.2.Mm, GO biological process

Members (16):
Pin1rt1 Fkbp10 Pin1 Egln3 P4hb Ero1b P3h2 Ppia P4ha2 P4ha1 Ppil1 Crtap Prdx4 Egln2 Ero1a Ogfod1

Gene set: GOBP_PEPTIDYL_PROLINE_MODIFICATION
peptidyl-proline modification
Exact source: GO:0018208
